Organism: Schizosaccharomyces pombe
Source: Gene Ontology annotations
Aspect: cellular component
Evidence codes: IBA biological aspect of ancestor; IEA electronic annotation; ISM sequence model; ISO sequence orthology; ISS sequence or structural similarity; NAS non-traceable author statement

Genes annotated directly (46):
- aco2 (aconitase/ribosomal domain-containing protein): part of, NAS PMID:18245278; ISO
- img1: part of, NAS PMID:18245278; IBA
- img2: part of, NAS PMID:18245278; ISO
- mhr1: part of, NAS PMID:18245278; ISO
- mrp11: part of, NAS PMID:18245278; IBA
- mrp20: part of, NAS PMID:18245278; IBA
- mrp49: part of, NAS PMID:18245278; ISO; IBA
- mrp7: part of, NAS PMID:18245278; IBA
- mrpl1: part of, NAS PMID:18245278; IBA
- mrpl10: part of, NAS PMID:18245278; IBA
- mrpl12: part of, NAS PMID:18245278; IBA
- mrpl15: part of, NAS PMID:18245278; IEA; IBA
- mrpl16: part of, NAS PMID:18245278; IBA
- mrpl17: part of, NAS PMID:18245278; IBA
- mrpl19: part of, NAS PMID:18245278; IBA
- mrpl20: part of, NAS PMID:18245278; IBA
- mrpl22: part of, NAS PMID:18245278; IBA
- mrpl23: part of, NAS PMID:18245278; IBA
- mrpl24: part of, NAS PMID:18245278; IBA
- mrpl25: part of, NAS PMID:18245278; IEA; IBA
- mrpl27: part of, NAS PMID:18245278; IEA; IBA
- mrpl28: part of, NAS PMID:18245278; ISS
- mrpl3: part of, NAS PMID:18245278; ISS
- mrpl31: part of, NAS PMID:18245278; IBA
- mrpl32: part of, NAS PMID:18245278; IBA
- mrpl33: part of, NAS PMID:18245278; ISO; IBA
- mrpl35: part of, NAS PMID:18245278; ISS
- mrpl37: part of, NAS PMID:18245278; IBA
- mrpl38: part of, NAS PMID:18245278; IBA
- mrpl39: part of, NAS PMID:18245278; ISS
- mrpl4: part of, NAS PMID:18245278; IBA
- mrpl40: part of, NAS PMID:18245278; ISS
- mrpl44: part of, NAS PMID:18245278; IBA
- mrpl50 (protein Mrpl50): part of, NAS PMID:18245278; ISO
- mrpl51: part of, NAS PMID:18245278; IBA
- mrpl6: part of, NAS PMID:18245278; IBA
- mrpl7: part of, NAS PMID:18245278; IBA
- mrpl8: part of, NAS PMID:18245278; IBA
- mrpl9: part of, NAS PMID:18245278; IBA
- mrx14: part of, NAS PMID:18245278; IBA
- new15: part of, NAS PMID:18245278; IBA; ISM PMID:21270388
- rml2: part of, NAS PMID:18245278; IBA
- rtc6: part of, NAS PMID:18245278; IBA
- SPOM_SPCC777.17C: part of, NAS PMID:18245278; ISM
- tam9: part of, NAS PMID:18245278; IEA; ISO PMID:21270388
- yml6: part of, NAS PMID:18245278; IBA

GO term: mitochondrial large ribosomal subunit
The larger of the two subunits of a mitochondrial ribosome. Two sites on the ribosomal large subunit are involved in translation: the aminoacyl site (A site) and peptidyl site (P site).
Identifier: GO:0005762
Parent terms: is a organellar large ribosomal subunit; is a mitochondrial protein-containing complex; part of mitochondrial ribosome
